# positive regulation of nucleotide biosynthetic process

Organism: Homo sapiens
Source: Harmonizome dataset GO Biological Process Annotations 2015
Set type: biological process

Any process that activates or increases the frequency, rate or extent of the chemical reactions and pathways resulting in the formation of nucleotides. (Gene Ontology, GO_0030810)

Genes (103):
ABCA1, ACR, ADCY7, ADCYAP1, ADCYAP1R1, ADM, ADORA2A, ADORA2B, ADORA3, ADRB1, ADRB2, ADRB3, AKAP12, AKAP5, APOE, AVP, AVPR2, CALCA, CALCR, CALCRL, CAP1, CAP2, CHRM1, CHRM2, CHRM3,
CHRM4, CHRM5, CRH, CRHR1, DRD1, DRD3, DRD4, DRD5, EDNRA, FSHR, GCG, GHRH, GHRHR, GIPR, GLP1R, GNAL, GPER1, GPR161, GPR21, GPR52, GPR65, GSK3A, GUCA1A, GUCA1B, GUCA1C,
GUCA2A, GUCA2B, GUCY1A1, GUCY1A2, HRH1, HRH2, HRH3, HRH4, HTR4, INSL3, LHCGR, MC1R, MC2R, MC3R, MC4R, MC5R, MRAP, MRAP2, MTNR1A, NF1, NOS1, NOS2, NOS3, NPPC, NPR1,
NTRK1, NTRK2, OSTN, P2RY11, PID1, PINK1, PPARGC1A, PRKCA, PTGIR, PTH, PTHLH, RAF1, RAMP1, RAMP2, RCVRN, RLN2, RUNDC3A, RXFP2, TAAR1, TAAR2, TAAR5, TAAR6, TAAR8, TIMP2, TSHR,
UCN, VIP, VIPR2

Link: http://amigo.geneontology.org/amigo/term/GO:0030810
